UDP-glucosyltransferase activity
Bos taurus, Gene Ontology annotations

Catalysis of the transfer of a glucosyl group from UDP-glucose to an acceptor molecule.

Identifier: GO:0035251
Parent terms: is a UDP-glycosyltransferase activity; is a glucosyltransferase activity
Child terms with annotated genes: UDP-glucose:glycoprotein glucosyltransferase activity (2); alpha-1,4-glucan glucosyltransferase (UDP-glucose donor) activity (2); dolichyl-phosphate beta-glucosyltransferase activity (1); ceramide glucosyltransferase activity (1); glycogenin glucosyltransferase activity (2); isoflavone 7-O-glucosyltransferase activity (2); EGF-domain serine glucosyltransferase activity (1); O-fucosylpeptide 3-beta-glucosyltransferase activity (1)
Aspect: molecular function
Evidence codes: IBA biological aspect of ancestor; IEA electronic annotation; ISS sequence or structural similarity

Genes annotated directly (2):
- POGLUT1 (protein O-glucosyltransferase 1): enables, ISS; IBA; IEA
- POGLUT2 (protein O-glucosyltransferase 2): enables, IEA

Further genes annotated to more specific terms (11):
- GYG1 (glycogenin 1)
- B3GLCT (beta 3-glucosyltransferase)
- GYG2 (glycogenin 2)
- UGGT2 (UDP-glucose glycoprotein glucosyltransferase 2)
- GYS2 (glycogen synthase 2)
- UGGT1 (UDP-glucose glycoprotein glucosyltransferase 1)
- UGCG (UDP-glucose ceramide glucosyltransferase)
- ALG5 (ALG5 dolichyl-phosphate beta-glucosyltransferase)
- LOC525484 (UDP-glucuronosyltransferase 3A1)
- UGT3A2 (UDP glycosyltransferase family 3 member A2)
- GYS1 (glycogen synthase 1)
